Encephalomyelitis
Rattus norvegicus, miEAA, MNDR mature

microRNAs (33):
rno-miR-1-3p, rno-miR-125b-5p, rno-miR-127-3p, rno-miR-128-3p, rno-miR-132-3p, rno-miR-132-5p, rno-miR-133a-3p, rno-miR-140-3p, rno-miR-143-3p, rno-miR-146a-5p, rno-miR-146b-5p, rno-miR-181a-5p, rno-miR-181b-5p, rno-miR-196c-5p, rno-miR-199a-3p, rno-miR-203a-3p, rno-miR-21-5p, rno-miR-210-3p, rno-miR-218a-5p, rno-miR-223-3p, rno-miR-224-5p, rno-miR-25-3p, rno-miR-31a-5p, rno-miR-369-3p, rno-miR-434-3p,
rno-miR-466b-5p, rno-miR-541-5p, rno-miR-7a-5p, rno-miR-7b, rno-miR-872-5p, rno-miR-92a-3p, rno-miR-92b-3p, rno-miR-93-5p
